# establishment of endothelial intestinal barrier

Organism: Homo sapiens
Source: Harmonizome dataset GO Biological Process Annotations 2023
Set type: biological process
Association: gene-biological process associations from curated gene annotations
Measurement: association by literature curation

The establishment of a barrier between endothelial cell layers of the intestine to exert specific and selective control over the passage of water and solutes, thus allowing formation and maintenance of compartments that differ in fluid and solute composition. (Gene Ontology, GO_0090557)

Genes (11):
F11R, RAB1A, RAB1B, RAP2B, RAP2C, RAPGEF2, RAPGEF6, SF3B4, TJP1, TJP2, TJP3

Link: http://amigo.geneontology.org/amigo/term/GO_0090557
